Organism: Candida albicans SC5314
Source: Gene Ontology annotations
Aspect: molecular function
Evidence codes: IBA biological aspect of ancestor

Genes annotated directly: enables, IBA (4):
- CAALFM_C111280WA (uncharacterized protein)
- PRP4
- LSM4
- CAALFM_C210810WA (uncharacterized protein)

GO term: U6 snRNA binding
Binding to a U6 small nuclear RNA (U6 snRNA).
Identifier: GO:0017070
Parent terms: is a snRNA binding
